cerebellar granule cell precursor proliferation
Canis lupus familiaris, Gene Ontology annotations

The multiplication or reproduction of neuroblasts that will give rise to granule cells. A granule cell is a glutamatergic interneuron found in the cerebellar cortex.

Identifier: GO:0021930
Parent terms: is a cell proliferation in external granule layer
Aspect: biological process
Evidence codes: IEA electronic annotation

Genes annotated directly (1):
- ATF5 (activating transcription factor 5): involved in, IEA
